Compound: cycloheximide
Species: Homo sapiens
Database: DSigDB
Evidence: PubChem bioassay activity

Targets (33):
- CYP19A1 (cytochrome P450 family 19 subfamily A member 1): Potency 0.3834 uM; Potency 0.7498 uM
- NOD2 (nucleotide binding oligomerization domain containing 2)
- EPAS1 (endothelial PAS domain protein 1)
- AHR (aryl hydrocarbon receptor): Potency 0.6682 uM
- NFE2L2 (NFE2 like bZIP transcription factor 2): Potency 0.5805 uM; Potency 5.8048 uM
- ATAD5 (ATPase family AAA domain containing 5): Potency 0.2908 uM
- NLRP3 (NLR family pyrin domain containing 3)
- PRNP (prion protein (Kanno blood group))
- ESR1 (estrogen receptor 1): ER Potency (uM) 0.293045 uM; ER Potency (uM) 0.510819 uM; Potency 0.5415 uM; Potency 0.6682 uM
- RIPK2 (receptor interacting serine/threonine kinase 2)
- CFTR (CF transmembrane conductance regulator)
- NR5A2 (nuclear receptor subfamily 5 group A member 2)
- GLP1R (glucagon like peptide 1 receptor): Potency 0.7943 uM
- MDM4 (MDM4 regulator of p53)
- PPARD (peroxisome proliferator activated receptor delta): Potency 0.1995 uM; Potency 0.3162 uM
- NR2F2 (nuclear receptor subfamily 2 group F member 2): IC50 1.315 uM
- NR2E3 (nuclear receptor subfamily 2 group E member 3)
- NCOA2 (nuclear receptor coactivator 2)
- NR5A1 (nuclear receptor subfamily 5 group A member 1)
- MDM2 (MDM2 proto-oncogene)
- SMAD3 (SMAD family member 3): Potency 1.0 uM
- AR (androgen receptor): AR Potency (uM) 0.20746 uM; Potency 0.2156 uM; Potency 0.2985 uM; AR Potency (uM) 0.390482 uM
- MITF (melanocyte inducing transcription factor)
- STK33 (serine/threonine kinase 33)
- VDR (vitamin D receptor)
- IDH1 (isocitrate dehydrogenase (NADP(+)) 1): Potency 0.7308 uM
- NR3C1 (nuclear receptor subfamily 3 group C member 1): Potency 3.1623 uM; Potency 4.7716 uM; Potency 12.2321 uM
- PPARG (peroxisome proliferator activated receptor gamma)
- HSP90AA1 (heat shock protein 90 alpha family class A member 1): AC50_uM 0.195 uM
- IL1B (interleukin 1 beta)
- TDP1 (tyrosyl-DNA phosphodiesterase 1): Potency 0.0473 uM; Potency 0.0596 uM; Potency 0.1189 uM; Potency 0.1496 uM
- NCOA3 (nuclear receptor coactivator 3)
- NCOA1 (nuclear receptor coactivator 1)
